KIT D816V mutant (KIT D816V)
Therapeutic Target Database, clinical trial target

Gene: KIT
Synonyms: SCFR; Piebald trait protein; PBT; Proto-oncogene c-Kit; Tyrosine-protein kinase Kit; p145 c-kit; v-kit Hardy-Zuckerman 4 feline sarcoma viral oncogene homolog; CD117
Class: Kinase
EC number: EC 2.7.10.1
Function: Tyrosine-protein kinase that acts as cell-surface receptor for the cytokine KITLG/SCF and plays an essential role in the regulation of cell survival and proliferation, hematopoiesis, stem cell maintenance, gametogenesis, mast cell development, migration and function, and in melanogenesis. In response to KITLG/SCF binding, KIT can activate several signaling pathways. Phosphorylates PIK3R1, PLCG1, SH2B2/APS and CBL. Activates the AKT1 signaling pathway by phosphorylation of PIK3R1, the regulatory subunit of phosphatidylinositol 3-kinase. Activated KIT also transmits signals via GRB2 and activation of RAS, RAF1 and the MAP kinases MAPK1/ERK2 and/or MAPK3/ERK1. Promotes activation of STAT family members STAT1, STAT3, STAT5A and STAT5B. Activation of PLCG1 leads to the production of the cellular signaling molecules diacylglycerol and inositol 1,4,5-trisphosphate. KIT signaling is modulated by protein phosphatases, and by rapid internalization and degradation of the receptor. Activated KIT promotes phosphorylation of the protein phosphatases PTPN6/SHP-1 and PTPRU, and of the transcription factors STAT1, STAT3, STAT5A and STAT5B. Promotes phosphorylation of PIK3R1, CBL, CRK (isoform Crk-II), LYN, MAPK1/ERK2 and/or MAPK3/ERK1, PLCG1, SRC and SHC1. {ECO:0000269|PubMed:10397721, ECO:0000269|PubMed:12444928, ECO:0000269|PubMed:12511554, ECO:0000269|PubMed:12878163, ECO:0000269|PubMed:17904548, ECO:0000269|PubMed:19265199, ECO:0000269|PubMed:21135090, ECO:0000269|PubMed:21640708, ECO:0000269|PubMed:7520444, ECO:0000269|PubMed:9528781}.

Drugs by highest clinical status
Phase 3: Bezuclastinib
